Organism: Homo sapiens
Source: Probes & Drugs

Targets (6):
- CYP3A4 (cytochrome P450 family 3 subfamily A member 4): biochemical pActivity 4.4
- GAD1 (glutamate decarboxylase 1): inhibitor
- GAD2 (glutamate decarboxylase 2): inhibitor
- MAPT (microtubule associated protein tau): biochemical pActivity 5.45
- THPO (thrombopoietin): biochemical pActivity 5.0
- TSHR (thyroid stimulating hormone receptor): biochemical pActivity 5.3

Compound: L-allylglycine
